Organism: Homo sapiens
Source: GenCC gene-disease validity submissions

Genes (1):
- FNIP1 (folliculin interacting protein 1): strong (autosomal recessive, Labcorp Genetics (formerly Invitae)) PMID:27303042 PMID:29897930; strong (autosomal recessive, PanelApp Australia) PMID:32181500 PMID:32905580

Disease: immunodeficiency 93 and hypertrophic cardiomyopathy
Identifier: MONDO:0030528
